# titanium dioxide

Organism: Homo sapiens
Source: Harmonizome dataset CTD Gene-Chemical Interactions
Set type: chemical
Association: gene-chemical associations by manual literature curation
Measurement: association by literature curation

A titanium molecular entity that has formula O2Ti. (Chemical Entities of Biological Interest Ontology, CHEBI_32234)

Genes (102):
AGT AKR1B1 AKR1B10 AKR1C2 ALB ALDH1A1 ANXA2 BAX BCL2 C5 CALR CASP3 CASP9 CAT CCL1 CCL2 CCL3 CCL4 CCL5 CD36 CD63 CEACAM8 CR1 CSF1 CSF2
CSF3 CXCL1 CXCL2 CXCL8 CXCL9 CYCS CYP17A1 CYP19A1 EGF EPHB2 F3 FAS FSHB GADL1 GDF9 GLS GLUL GRIN1 GRIN2A GRIN2B GRM2 GSTP1 ICAM1 ID1 IFNG
IGF1 IGFBP2 IL10 IL12B IL13 IL1B IL2 IL27 IL5 IL6 IL9 INHA KRT18 LAMP2 LHB LHCGR MAP1LC3B MAP2K1 MAP2K2 MAPK1 MAPK14 MAPK3 MARCO MMP9 MPO
NFKBIA NOS2 NPM1 OLR1 PARP1 PECAM1 PFN1 PLAT PLK1 PRDX1 PRL RAB2A RAF1 SELE SELP SET SOD1 SOD2 TNF TP53 TRAF6 TUBB VCAM1 VEGFA VIM
YWHAE YWHAZ

Link: http://ctdbase.org/detail.go?type=chem&acc=C009495
